GO term: ATP binding
Species: Gallus gallus
Database: Gene Ontology annotations
Description: Binding to ATP, adenosine 5'-triphosphate, a universally important coenzyme and enzyme regulator.
Identifier: GO:0005524
Synonyms: Mg-ATP binding; MgATP binding
Parent terms: is a adenyl ribonucleotide binding; is a purine ribonucleoside triphosphate binding; is a anion binding
Aspect: molecular function
Evidence codes: IBA biological aspect of ancestor; IDA direct assay; IEA electronic annotation; IMP mutant phenotype; ISA sequence alignment; ISS sequence or structural similarity; NAS non-traceable author statement

Genes annotated directly (11):
- SIK1 (salt inducible kinase 1): enables, IDA PMID:11027514; IEA
- HSP90AA1 (heat shock protein 90 alpha family class A member 1): enables, IEA; ISS; IBA
- PGK2 (phosphoglycerate kinase 2): enables, ISS; IBA
- ATVR1 (serine/threonine-protein kinase receptor): enables, IEA; ISA PMID:10885742
- ACACA (acetyl-CoA carboxylase alpha): enables, IDA PMID:13998335; IDA PMID:6119314; IEA
- PRPS2 (phosphoribosyl pyrophosphate synthetase 2): enables, ISS
- P2RY1 (purinergic receptor P2Y1): enables, ISS; IBA
- HSPA2 (heat shock protein family A (Hsp70) member 2): enables, IDA (occurs in oviduct; occurs in cytosol) PMID:2779568; IEA
- NT5C2 (5'-nucleotidase, cytosolic II): enables, ISS
- SRR (serine racemase): enables, IBA; IEA
- MYH11 (myosin, heavy chain 11, smooth muscle): enables, IMP PMID:9147986; IEA

Genes annotated directly: enables, IEA (1082):
ADCY2, DNAH17, VPS4B, RIOK3, EIF2B2, TGFBR1, PDGFRA, FGFR4, SEPHS1, SLC22A4, GCLC, AXL, PRKAA1, KIFC2, CIITA, MAP3K3, KIF11, ATP7B, TBK1, ICK, SCYL2, AATK, UBE2D3, PRAG1, MPP5,
ATP13A5, MAGI2, PRKX, CDK9, DNAJA4, SGK1, DLG1, EPHB3, POMK, MDN1, TDRD9, DDX41, RHOBTB3, DHX36, NVL, MYO10, PANK3, KIF20B, MYO9A, CAMKK2, MAP3K13, APAF1, MYH10, SPHK1, ATAD2B,
UCK2, DLG5, ADCY8, ABCB9, PIF1, EEF2K, TJP3, RARS2, INSR, FES, LIMK2, PEAK1, MAP3K9, MAP3K2, SMC1B, EPHA6, MASTL, SUMF2, STYK1, STRADA, KIF3C, TRIB1, NTRK2, MAPK10, KIF19,
A0A8V0Z6V1, TTBK2, IDE, PAK6, TYK2, TRIT1, MAPK8, DDX46, ABCC13, IFIH1, HYOU1, ABCF2, ATP13A3, CSNK1D, KIF13B, PRKACA, KSR2, LOC426385, ERCC6L2, EIF4A3, ATAD2, PRKG2, ERBB4, LIG1, SRPK1,
CAMK1, SBK3, BMPR1B, A0A8V0YLL0, TEK, LOC121108097, GMPS, EPHA8, PFKFB4, PRKCZ, GUCY2C, PFKFB1, PAK5, TBCK, ABCC6, PDK3, MSH3, TESK2, AURKB, A0A8V0X2U4, ABCD3, SMC3, GARTL, ACVR1C, WEE2,
ATP8B2, PAN3, LOC417192, MLKL, ASCC3, GRK6, TOR1A, PFKP, CCT2, CERK, DDX5, PASK, RNASEL, NARS, CDK13, CDK15, CHD1L, STK38L, RAD51C, CDC7, PFKFB2, TJP2, MAPK14, LTK, MAP4K4,
PPIP5K2, A0A8V0XL70, SWAP70, PRKCA, PCCA, WNK4, UCK1, RIOK2, TRIP13, MAP3K8, MAP2K5, A0A8V0XEA3, RAD51D, NADK2, LOC107049913, LOC101748706, STK3, CSF1R, STK24, MCM4, PKN2, AKT1, KIF7, A0A8V1AK17, SBK2,
PTPA, ATP11C, LOC425431, NME7, ABCB10, MYO5B, CSNK1A1, LOC107050692, RFC1, ADCY5, DDX52, GSK3A, PDPK1, MOK, DDR2, ATP8A1, DDX3X, A0A8V1A712, MUSK, UBE2E1, KIF23, EGFR, SMARCA5, SMC2, A0A8V0XVB2,
PSMC5, PAK1, A0A8V0XCV0, LOC430766, AFG3L2, ABCB5, STK4, SBK1, PMS2, CLK4, ADK, MAP3K6, CDC2L1, HSPA14, HSPA4, GAK, ADCK1, MKNK1, RIMKLB, ERCC6, HSPA4L, IARS, MAT2L, UBE2G2, PIM1,
LRRK2, CCT5, ATAD5, AFG1L, ATP9B, ADCY7, NLK, NAT10, PEX1, ERCC3, SUCLG2, DDX1, MAK, RNGTT, WNK1, DDX19, KIF9, PRKCQ, CHD1, FIGN, ANKK1, AK6, UBE2R2L, FICD, CNNM2,
PSMC1, TRANK1, PIP4K2C, ATP7A, MORC1, LATS1, ATP13A1, DDX18, KIF20A, RECQL, KIF4B, TOP2B, MAP3K4, ACVR2B, FARSA, CASK, FRK, CHD2, TARSL2, PDGFRB, DNAJA1, UPF1, NEK5, UHMK1, TK1,
NRBP1, VEGFRKDRL, ATP2A2, ABCG1, DNAH7, HK2, CAMKK1, DDX17, NLRP3, SMC4, SGK2, TSSK3, NEK3, IQCA1, AK8, ACVRL1, LOC124416954, FGFR3, A0A8V0YTP2, CHD9, DDX28, RRM1, KIF18B, KIF12, DDX49,
DNAJA3, KIF2C, LOC121112994, OBSCN, MYO18B, ATP13A4, ABCB1LA, STARD9, PRKG1, TARS, ABCB7, DHX32, NSF, KIF2B, RUVBL1, KIF27, MTPAP, MAP3K19, MYO16, MAP2K1, HSPA8, A0A8V0ZIN8, DNAH10, MPP6, PRKCH,
LARS, ATP8A2, TWF2, DDX54, PBK, ABCA1, EPRS, MPP2, LIG3, KIF2A, A0A8V1AAU9, DHX38, EIF4G1, SMARCAD1, ABCA8, MAP4K5, PANK4, MTHFD1, SUCLA2, KDR, VRK1, ERBB3, KIT, DDX60, BRIP1,
ATP2C1, NTRK3, MET, SARS2, MAP2K6, NIM1K, CAMK2A, EIF2AK1, CERKL, CSNK1G2, RPS6KB1, ATP2B2, KSR1, DHX15, DLG2, MTHFS, CPS1, ATP6V1B2, LOC431640, SRC, GCK, ABCC5, MYO1C, STK39, ABCB8,
STK38, HUNK, SGK494, KATNAL2, LARS2, RPS6KB2, HSPD1, NEK9, STK40, MKKS, SMARCAL1, EPHA7, LOC776992, RIPK3, CAD, UBE2L3, AK2, TEC, DLG3, GRK5, PAPSS2, MYO3A, GSS, BUB1, STK10,
KIF6, RFC2, INSRR, A0A8V1AH12, A0A8V0XGA7, TRIB2, ABCG4, CDC42BPB, PKDCCB, A0A8V0YXK2, CKMT2, IRAK2, NARS2, MCMDC2, Q91348, MOS, WRNIP1, TGFBR2L, MAP3K14, MYLK3, MPP3, HSPE1, P13538, RAD51, PAPSS1,
FYN, RIPK2, DNAH5L, KIF26B, CHORDC1, ATP11B, CMPK2, CARS2, ATP10D, RARS, KIF5B, MAP3K15, CAMK2D, SMARCA4, LRRK1, CSNK2A1, DDX59, MYO1G, MAP3K12, FER, ATP11A, YME1L1, P2RX7, LOC107050721, MAPK4,
KIF5C, MYLKSML, ACSS1A, HSPH1, NUBP1, PAK3, PHKG1, FLT1, LOC420419, LOC423693, LYN, PSKH1, STRADB, DDX51, CSNK1G1, MAT1A, AKT3, ABCC9, ABCA13, BRAF, NLRC3, LOC107055115, VWA8, FARSB, MCM8,
LOC107050879, MAGI1, STK17A, MCM6, DCK2, STK31, UBE2M, PIK3C3, FARS2, FGR, VRK2, MVD, CHD4, DDX21, HSPA5, LOC101750690, RPS6KA5, SLC12A4, CDK14, RPS6KL1, CAMK1D, SMARCA2, ATP1A3, UBA3, ZAP70,
TIE1, ALK, TESK1, PSMC6, GRK2, ADCY3, ULK2, ACSS1B, UBE2D1, AK4, P2RX1, MYO1H, LOC100858386, RPS6KA3, MLH1, SYN2, ERBB2, ATP13A2, NUAK2, ACTC1, PIM3, LATS2, ENPP1, KIF3A, IKBKE,
ALDH18A1, MYO7A, SIK2, DDX11, TCP1, DYNC1H1, DDX24, LMTK2, ATP5F1AW, SPO11, NEK8, ITM2B, SYN3, HNRNPU, SMARCA1, RAD51B, CDK17, CDC123, MYLK, SNRNP200, VPS4A, ATAD1, ACVR2A, SPG7, UBE2N,
ATP12A, LOC100857512, PAK4, ITPK1, BMPR2, DCLK3, CHD1W, MAP2K2, MAPK11, PKDCCA, DNAH8, TAOK1, MYLK4, RECQL5, EPHA1, NLRX1, KIF28P, CHTF18, ERN1, LOC776719, BMX, DNAH1, TTC4, ABCC4, DHX35,
ABCA7, AK1, ROR2, ABCB1, DAPK3, SPATA5L1, PIKFYVE, PI4K2A, TOP1, OXSR1, CHUK, ABCC10, PIP4K2A, ABCC1, TXK, MYO7B, AARS1, PTK2, MAPKAPK3, DICER1, EPHB1, KIF24, YTHDC2, BTK, CMPK1,
NPR2, LRGUK, A0A8V0XKC1, NAV3, SUPV3L1, LOC101750560, DNAH3, ABCC3, CARS, RFC5, DSTYK, DYNC2H1, MYO5C, TOR2A, PRKCE, VRK3, MYH7, RBKS, DAPK1, UBE2R2, KIF21A, QARS, CDC34, ATP8B4, FIGNL1,
ATAD3B, TOP2A, KIF20AL, DNAH5, IGHMBP2, TARS2, ABCB6, SKIV2L, A0A8V0X654, FANCM, DHX29, CHD7, RUNX1, KCNJ11, STK35, PFKM, DCLK1, PRPF4B, FBXO18, CDK3, P2RX2, NAV2, UBE2E3, STK17B, KIF1B,
N4BP2, DYRK1A, PMVK, POLQ, SCYL1, STK26, BLK, CCT3, HARS2, MAST4, PIP5K1A, ROR1, FGFR2, MYH15, UBE2A, NEK10, PTK2B, DDX6, MAST2, ERCC6L, TAP1, HELQ, MCM5, STKLD1, FPGS,
A0A8V0ZUU8, FLT4, UBE2H, MYH1B, ALPK1, MCM9, DMC1, PKN3, MYO7L2, SIK3, NUBP2, TPK1, LONP1, PRKCB, ABCA3, EPHA3, MAPK13, NEK7, MKNK2, DDX43, IRAK4, PYGL, BCS1L, CLK3, HELLS,
DHX30, CDK10, MATK, INO80, CDK12, CCT8, RAD54L2, CAMK4L, CSNK2A2, MYO3AL, PRKD1, PAK2, CHD5, HIPK1, AK3, KIF14, CCT7, ABCA9, TTF2, GART, LOC427783, HFM1, RPS6KA2, SPEG, ERN2,
DDX42, F1P137, MYO10L, ADCY1, PIP5K1C, PRKAG2, MYLK2, UBE2B, JAK2, CDKL1, ABCG2, ATP1A2, UBE2U, A0A8V1A7Z6, MVK, UCKL1, ADCY6, DDX10, NEK2, CDK18, CDK5, DAPK2, PRKAA2, ATP8B1, DHX37,
CDKL5, RIPK4, CSNK1E, MAPK12, ATP6V1A, STK25, MAP3K7, LOC107050147, MYO1E, MAPK9, CDK19, EPHA4, PRKACB, MYO3B, DHX33, PLK4, MLK4, THG1L, TWNK, ASS1, RFC4, TLK1, MYH9, KIF3B, MAPK3,
TAP2, BMP2K, LONP2, KATNAL1, CAMK1G, CHEK1, KIF1A, SNRK, SEPHS3, ATP2B1, DDX55, GRK4, NEK6, BBS12, HIPK3, AARS2, YARS, MAP4K3, MYH1F, HSPA9, SGF29, KIF21B, DARS, MCM2, RUNX2,
TGFBR2, MPP4, HARS1, PIP4K2B, IARS2, NADSYN1, DARS2, SARS1, ABCA2, DNA2, LIMK1, HKDC1, KIF15, ATP1A1, STK32A, ULK4, DHX8, A0A8V0YTN5, ALPK3, PTK7, EIF2AK2, CDK2, DNAH9, RPS6KC1, MST1R,
FUK, AAK1, RYK, CHEK2, MYH7B, YARS2, MAST3, YES1, MYO6, MYO1A, DDX27, SPAST, TNNI3K, NUBPL, MARK3, PSMC2, NLRC5, CCT4, PDXK, MYO1D, DHX58, PDK4, MARK1, CWF19L1, PDK1,
WEE1, NUAK1, PMS1, RUNX3, MAPKAPK5, EARS2, STK32C, MYO5A, PRKCD, KIF13A, DHX34, CLK2, TJP1, DCK, VCP, EPHA10, KIF16B, ATP10B, TTK, ATP9A, LOC107055388, GALK1, SCYL3, NEK11, CC2D1B,
TOR4A, ULK3, RIPK1, SRPK2, BTAF1, PRKCI, EIF4A2, EPHB6, KALRN, DCAKD, UBE2G1, ABCC8, MAP3K5, NEK4, WNK2, RIOK1, RAD54B, ALPK2, KIF26A, AACS, GALK2, P2RX5, DDX31, MYO1F, MELK,
ZRANB3, ROCK1, ATP8B3, RAD54L, XRCC3, ATP2B4, HK1, A0A8V0YDQ8, NEK1, UBE2K, CDKL2, MAP2K3, JAK1, A0A8V1ACL2, ATP2A3, TLK2, ACACB, TKFC, TOR3A, RET, SLC22A5, STK32B, TAOK3, ACVR1B, XRCC2,
PIP5K1B, GSG2, MAP3K1, MMAB, CHD6, CDK1, CLK1, DYRK3, CSK, NRK, ROS1, ITK, TOR1B, MAP2K4, LCK, MTHFD1L, PFKL, SHPRH, BCKDK, DDX4, DDX25, SETD6, FGFR1, CKMT1B, PTK6,
TSSK6L, HK3, ULK1, TRIO, MAGI3, SKIV2L2, WARS, A0A8V0ZRX3, DCLK2, MAT2L2, TSSK6, MAPK15, PSMC3, EIF2AK3, DHX40, PAPOLB, PFKFB3, WRN, CARNS1, EIF2AK4, FLT3, CFTR, P2RX4, IPPK, ABCA5,
EPHA2, DNAJA2, A0A8V0XTZ4, ATP10A, CHST4, RPS6KA6, PLK1, HIPK2, ATRX, NTRK1, CLP1, ROCK2, ABL2, ABCC2, ATP2C2, CDK8, DHX57, AK5, DDX20, KIFC1, BMPR1A, P2RX6, GRK7, ABCA4, MYH1C,
PANK2, SMCHD1, ATP5B, KATNA1, ACLY, CDK7, MYO19, ACOT12, PINK1, STK16, BRSK1, MYO1B, CAMK2G, PDIK1L, MAPKAPK2, KIF18A, TEX14, PXK, TNK2, PEX6, CAMK2B, KHK, ABCB11, PRKD3, A0A8V0ZE00,
RAF1, STK36, SPATA5, KIF25, CDC42BPA, DTYMK, UBA2, IGF1R, TNIK, CDK6, EP400, P2RX3, DDX47, SGK3, SLK, DALRD3, SYK, ABL1, EPHA5, ITPR3, AARSD1, A0A8V0Z2K3, E1BWT0, MPP7, AK9,
LOC121108491, JAK3, HSPA13, HOMER2, AK7, PLK2, GUCY2D, CCT6A, MCCC1, CENPE, PLK3, PI4K2B, TTBK1, NOD1, PIK3R4, UBE2T, MERTK, DDR2L, HACL1, RPS6KA1, DDR1, CIT, OLA1, MCM3, ABCA12,
HCK, FIGNL2, EPHB2, CAMK4, MAP3K20, LOC107050335, DNAH12

Genes annotated directly: enables, IEA; IBA (12):
TRAP1, CLPX, MYO9B, HSP90AB1, ABCD4, HSP90B1, ABCD2, ATP5F1AZ, ABCE1, RTEL1, LIG4, ABCF3

Genes annotated directly: enables, IEA; ISS (5):
ATP2A1, BLM, DYRK2, ILK, STK11

Genes annotated directly: contributes to, IEA | enables, IEA (4):
- ABCG5 (ATP binding cassette subfamily G member 5)
- ABCG8 (ATP binding cassette subfamily G member 8)
- MSH2 (mutS homolog 2)
- MSH6 (mutS homolog 6)

Complexes and other annotated entities (1):
- Myosin class II complex, MYH11-MYL6-MYL11 variant: enables, NAS PMID:11287639
